JUND
Homo sapiens, miEAA, TransmiR Transcription factors precursor

microRNAs (821):
hsa-mir-4999, hsa-mir-4453, hsa-mir-2467, hsa-mir-1236, hsa-mir-6864, hsa-mir-4766, hsa-mir-4796, hsa-mir-4761, hsa-mir-3973, hsa-mir-3660, hsa-mir-10396a, hsa-mir-6514, hsa-mir-3194, hsa-mir-6872, hsa-mir-548aq, hsa-mir-6861, hsa-mir-208a, hsa-mir-3162, hsa-mir-5707, hsa-mir-3140, hsa-mir-1251, hsa-mir-5187, hsa-mir-6505, hsa-mir-7851, hsa-mir-6800,
hsa-mir-3175, hsa-mir-635, hsa-mir-18a, hsa-mir-4678, hsa-mir-653, hsa-mir-3136, hsa-mir-6876, hsa-mir-126, hsa-mir-1307, hsa-mir-6772, hsa-mir-761, hsa-mir-3173, hsa-mir-652, hsa-mir-30e, hsa-mir-324, hsa-mir-6804, hsa-mir-4275, hsa-mir-29c, hsa-mir-4756, hsa-mir-6775, hsa-mir-3179-1, hsa-mir-4676, hsa-mir-583, hsa-mir-8069-2, hsa-mir-3153,
hsa-mir-3145, hsa-mir-9-1, hsa-mir-6873, hsa-mir-25, hsa-mir-5695, hsa-mir-3684, hsa-mir-1250, hsa-mir-93, hsa-mir-6875, hsa-mir-665, hsa-mir-3137, hsa-mir-1909, hsa-mir-3116-1, hsa-mir-204, hsa-mir-2277, hsa-mir-4703, hsa-mir-6889, hsa-mir-1178, hsa-mir-5787, hsa-mir-767, hsa-mir-3146, hsa-mir-6761, hsa-mir-4659a, hsa-mir-146a, hsa-mir-935,
hsa-mir-5684, hsa-mir-4659b, hsa-mir-7159, hsa-mir-6782, hsa-mir-548o-2, hsa-mir-181c, hsa-mir-632, hsa-mir-330, hsa-mir-5692c-2, hsa-mir-140, hsa-mir-3650, hsa-mir-384, hsa-mir-3158-1, hsa-mir-4715, hsa-mir-208b, hsa-mir-6857, hsa-mir-6752, hsa-mir-3191, hsa-mir-4462, hsa-mir-570, hsa-mir-3163, hsa-mir-6853, hsa-mir-4660, hsa-mir-26a-2, hsa-mir-637,
hsa-mir-4635, hsa-mir-548q, hsa-mir-6133, hsa-mir-3620, hsa-mir-3130-2, hsa-mir-620, hsa-mir-1207, hsa-mir-4727, hsa-mir-423, hsa-mir-7150, hsa-mir-4726, hsa-mir-30d, hsa-mir-6777, hsa-mir-3651, hsa-mir-12136, hsa-mir-4510, hsa-mir-638, hsa-mir-1304, hsa-mir-4483, hsa-mir-2682, hsa-mir-2355, hsa-mir-9898, hsa-mir-1302-9, hsa-mir-99a, hsa-mir-3664,
hsa-mir-6877, hsa-mir-663a, hsa-mir-4646, hsa-mir-1292, hsa-mir-6516, hsa-mir-3121, hsa-mir-6753, hsa-mir-6829, hsa-mir-1181, hsa-mir-4749, hsa-mir-5698, hsa-mir-211, hsa-mir-4803, hsa-mir-451a, hsa-mir-4658, hsa-mir-6811, hsa-mir-6748, hsa-mir-1302-10, hsa-mir-8075, hsa-mir-6082, hsa-mir-4296, hsa-mir-6850, hsa-mir-4256, hsa-mir-130b, hsa-mir-4496,
hsa-mir-6134, hsa-mir-4280, hsa-mir-4755, hsa-mir-3945, hsa-mir-3159, hsa-mir-548aa-2, hsa-mir-7848, hsa-mir-7853, hsa-mir-6823, hsa-mir-4522, hsa-mir-6807, hsa-mir-6844, hsa-mir-548v, hsa-mir-3178, hsa-mir-598, hsa-mir-1228, hsa-mir-1910, hsa-mir-5591, hsa-mir-7156, hsa-mir-1302-2, hsa-mir-3169, hsa-mir-337, hsa-mir-4757, hsa-mir-649, hsa-mir-942,
hsa-mir-3936, hsa-mir-4440, hsa-mir-1183, hsa-mir-544b, hsa-mir-5582, hsa-mir-4508, hsa-mir-4282, hsa-mir-3611, hsa-mir-10397, hsa-mir-375, hsa-mir-1293, hsa-mir-3188, hsa-mir-595, hsa-mir-4738, hsa-mir-23a, hsa-mir-3615, hsa-mir-6846, hsa-mir-4753, hsa-mir-4732, hsa-mir-4491, hsa-mir-625, hsa-mir-4452, hsa-mir-6895, hsa-mir-219a-2, hsa-mir-6076,
hsa-mir-1237, hsa-mir-4467, hsa-mir-1303, hsa-mir-3614, hsa-mir-6866, hsa-mir-3126, hsa-mir-1322, hsa-mir-12118, hsa-mir-6799, hsa-mir-579, hsa-mir-181d, hsa-mir-4728, hsa-mir-6852, hsa-mir-759, hsa-mir-4733, hsa-mir-1343, hsa-mir-12117, hsa-mir-486-1, hsa-mir-6771, hsa-mir-1302-5, hsa-mir-3170, hsa-mir-24-1, hsa-mir-148a, hsa-mir-3648-2, hsa-mir-6840,
hsa-mir-6513, hsa-mir-3177, hsa-mir-6789, hsa-mir-6894, hsa-mir-597, hsa-mir-6739, hsa-mir-5093, hsa-mir-4685, hsa-mir-10526, hsa-mir-12116, hsa-mir-6887, hsa-mir-4645, hsa-mir-4518, hsa-mir-4754, hsa-mir-137, hsa-mir-569, hsa-mir-33a, hsa-mir-3190, hsa-mir-128-2, hsa-mir-7846, hsa-mir-4779, hsa-mir-3978, hsa-mir-6794, hsa-mir-7849, hsa-mir-4523,
hsa-mir-4307, hsa-mir-4773-1, hsa-mir-5692b, hsa-mir-219a-1, hsa-mir-27b, hsa-mir-9500, hsa-mir-4531, hsa-mir-562, hsa-mir-6825, hsa-mir-10a, hsa-mir-1306, hsa-mir-5703, hsa-mir-6784, hsa-mir-568, hsa-mir-5006, hsa-mir-6879, hsa-mir-4802, hsa-mir-605, hsa-mir-4736, hsa-mir-8067, hsa-mir-7974, hsa-mir-7-2, hsa-mir-32, hsa-mir-331, hsa-mir-630,
hsa-mir-655, hsa-mir-3124, hsa-mir-6783, hsa-mir-1972-1, hsa-mir-1185-2, hsa-mir-3913-1, hsa-mir-5696, hsa-mir-339, hsa-mir-3150b, hsa-mir-629, hsa-mir-4638, hsa-mir-11401, hsa-mir-1229, hsa-mir-7110, hsa-mir-6070, hsa-mir-4716, hsa-mir-4787, hsa-mir-378h, hsa-mir-3152, hsa-mir-149, hsa-mir-6785, hsa-mir-16-2, hsa-mir-138-1, hsa-mir-4439, hsa-mir-4748,
hsa-mir-7111, hsa-mir-3192, hsa-mir-6791, hsa-mir-4259, hsa-mir-3156-3, hsa-mir-7845, hsa-mir-6856, hsa-mir-105-2, hsa-mir-8086, hsa-mir-6769a, hsa-mir-6737, hsa-mir-4528, hsa-mir-3909, hsa-mir-3182, hsa-mir-6730, hsa-mir-381, hsa-mir-6081, hsa-mir-6504, hsa-mir-3064, hsa-mir-6755, hsa-mir-6797, hsa-mir-6798, hsa-mir-641, hsa-mir-10395, hsa-mir-6854,
hsa-mir-6751, hsa-mir-6817, hsa-mir-3128, hsa-mir-4263, hsa-mir-554, hsa-mir-548a-2, hsa-mir-1245a, hsa-mir-4669, hsa-mir-4724, hsa-mir-4647, hsa-mir-454, hsa-mir-5702, hsa-mir-4729, hsa-mir-4287, hsa-mir-5197, hsa-mir-6529, hsa-mir-4657, hsa-mir-6506, hsa-mir-1914, hsa-mir-580, hsa-mir-4663, hsa-mir-1908, hsa-mir-5094, hsa-mir-6776, hsa-mir-4498,
hsa-mir-200c, hsa-mir-1278, hsa-mir-3125, hsa-mir-7-1, hsa-mir-647, hsa-mir-210, hsa-mir-3680-2, hsa-mir-6781, hsa-mir-92a-1, hsa-mir-6735, hsa-mir-11399, hsa-mir-1285-1, hsa-mir-216a, hsa-mir-8082, hsa-mir-320b-2, hsa-mir-4639, hsa-mir-125b-2, hsa-mir-6822, hsa-mir-3929, hsa-mir-924, hsa-mir-6731, hsa-mir-8066, hsa-mir-1843, hsa-mir-1227, hsa-mir-1184-1,
hsa-mir-3115, hsa-mir-6759, hsa-mir-6728, hsa-mir-4479, hsa-mir-3661, hsa-mir-6862-2, hsa-mir-6732, hsa-mir-6077, hsa-mir-5010, hsa-mir-657, hsa-mir-4691, hsa-mir-3663, hsa-mir-6802, hsa-mir-601, hsa-mir-6796, hsa-mir-936, hsa-mir-3202-1, hsa-mir-6843, hsa-mir-8064, hsa-mir-5009, hsa-mir-6510, hsa-mir-6809, hsa-mir-19b-1, hsa-mir-6124, hsa-mir-4744,
hsa-mir-4512, hsa-mir-612, hsa-mir-6816, hsa-mir-5088, hsa-mir-5697, hsa-mir-3179-3, hsa-mir-4758, hsa-mir-1185-1, hsa-mir-365b, hsa-mir-7106, hsa-mir-10394, hsa-mir-3926-2, hsa-mir-548d-1, hsa-mir-301a, hsa-mir-1226, hsa-mir-938, hsa-mir-1234, hsa-mir-183, hsa-mir-6501, hsa-mir-589, hsa-mir-4511, hsa-mir-567, hsa-mir-6073, hsa-mir-10525, hsa-mir-6810,
hsa-mir-4524a, hsa-mir-4696, hsa-mir-29b-2, hsa-mir-939, hsa-mir-4655, hsa-mir-558, hsa-mir-5087, hsa-mir-1284, hsa-mir-6878, hsa-mir-24-2, hsa-mir-581, hsa-mir-215, hsa-mir-8072, hsa-mir-922, hsa-mir-889, hsa-mir-1255a, hsa-mir-3122, hsa-mir-3161, hsa-mir-5587, hsa-mir-3196, hsa-mir-6803, hsa-mir-6125, hsa-mir-6738, hsa-mir-6847, hsa-mir-4441,
hsa-mir-6795, hsa-mir-7109, hsa-mir-3652, hsa-mir-6069, hsa-mir-4438, hsa-mir-548h-3, hsa-mir-451b, hsa-mir-6132, hsa-mir-3665, hsa-mir-4667, hsa-mir-361, hsa-mir-6828, hsa-mir-1539, hsa-mir-5008, hsa-mir-4326, hsa-mir-6812, hsa-mir-6733, hsa-mir-4470, hsa-mir-545, hsa-mir-153-1, hsa-mir-7161, hsa-mir-6512, hsa-mir-4776-2, hsa-mir-4295, hsa-mir-3677,
hsa-mir-4651, hsa-let-7c, hsa-mir-4771-2, hsa-mir-1252, hsa-mir-4684, hsa-mir-644a, hsa-mir-762, hsa-mir-4695, hsa-mir-199a-2, hsa-mir-4530, hsa-mir-548at, hsa-mir-4519, hsa-mir-12122, hsa-mir-3942, hsa-mir-19a, hsa-mir-616, hsa-mir-15b, hsa-mir-1537, hsa-mir-3156-2, hsa-mir-613, hsa-mir-6756, hsa-mir-125b-1, hsa-mir-4665, hsa-mir-5572, hsa-mir-4734,
hsa-mir-4435-1, hsa-mir-7850, hsa-mir-21, hsa-mir-10399, hsa-mir-1208, hsa-mir-4714, hsa-mir-4799, hsa-mir-933, hsa-mir-1271, hsa-mir-148b, hsa-mir-643, hsa-mir-144, hsa-mir-6743, hsa-mir-365a, hsa-mir-6727, hsa-mir-191, hsa-mir-487b, hsa-mir-2278, hsa-mir-639, hsa-mir-4420, hsa-mir-937, hsa-mir-6835, hsa-mir-661, hsa-mir-614, hsa-mir-4653,
hsa-mir-5092, hsa-mir-940, hsa-mir-4786, hsa-mir-7847, hsa-mir-320a, hsa-mir-422a, hsa-mir-3926-1, hsa-mir-4505, hsa-mir-3180-2, hsa-mir-548c, hsa-mir-9-2, hsa-mir-101-2, hsa-mir-4278, hsa-mir-3649, hsa-mir-874, hsa-mir-124-3, hsa-mir-7977, hsa-mir-1538, hsa-mir-4804, hsa-mir-6874, hsa-mir-3529, hsa-mir-5571, hsa-mir-301b, hsa-mir-33b, hsa-mir-12133,
hsa-mir-1179, hsa-mir-17, hsa-mir-1825, hsa-mir-621, hsa-mir-425, hsa-mir-12119, hsa-mir-3123, hsa-mir-3131, hsa-mir-96, hsa-mir-4449, hsa-mir-1288, hsa-mir-3157, hsa-mir-3184, hsa-mir-6862-1, hsa-mir-4721, hsa-mir-8055, hsa-mir-3156-1, hsa-mir-604, hsa-mir-4258, hsa-mir-4648, hsa-mir-4503, hsa-mir-766, hsa-mir-3117, hsa-mir-146b, hsa-mir-6884,
hsa-mir-6719, hsa-mir-1277, hsa-mir-3193, hsa-mir-3657, hsa-mir-4520-2, hsa-mir-659, hsa-mir-578, hsa-mir-7844, hsa-mir-4769, hsa-mir-5189, hsa-mir-7976, hsa-mir-194-1, hsa-mir-539, hsa-mir-4293, hsa-mir-8058, hsa-mir-1296, hsa-mir-4751, hsa-mir-6079, hsa-mir-1243, hsa-mir-5188, hsa-mir-4793, hsa-mir-4284, hsa-mir-3667, hsa-mir-7854, hsa-mir-3174,
hsa-mir-611, hsa-mir-155, hsa-mir-4725, hsa-mir-6827, hsa-mir-1287, hsa-mir-7705, hsa-mir-4690, hsa-mir-3662, hsa-mir-658, hsa-mir-7107, hsa-mir-6832, hsa-mir-7-3, hsa-mir-4289, hsa-mir-139, hsa-mir-9986, hsa-mir-648, hsa-mir-499a, hsa-mir-1915, hsa-mir-23b, hsa-mir-4750, hsa-mir-7973-1, hsa-mir-3618, hsa-mir-6090, hsa-mir-10398, hsa-mir-1180,
hsa-mir-3134, hsa-mir-5004, hsa-mir-3119-2, hsa-mir-3176, hsa-mir-6893, hsa-mir-325, hsa-mir-4450, hsa-mir-6165, hsa-mir-636, hsa-mir-4276, hsa-mir-4540, hsa-mir-378j, hsa-mir-3922, hsa-mir-4495, hsa-mir-4706, hsa-mir-548e, hsa-mir-553, hsa-mir-106b, hsa-mir-190a, hsa-mir-3179-2, hsa-mir-6860, hsa-mir-6508, hsa-mir-4642, hsa-mir-6806, hsa-mir-4506,
hsa-mir-3183, hsa-mir-584, hsa-mir-4254, hsa-mir-4435-2, hsa-mir-1224, hsa-mir-4730, hsa-mir-7113, hsa-mir-6842, hsa-mir-4745, hsa-mir-22, hsa-mir-4640, hsa-mir-6855, hsa-mir-1244-1, hsa-mir-4773-2, hsa-mir-6515, hsa-let-7f-2, hsa-mir-557, hsa-mir-5700, hsa-mir-5584, hsa-mir-2110, hsa-mir-1290, hsa-mir-186, hsa-mir-6886, hsa-mir-6892, hsa-mir-548z,
hsa-mir-5690, hsa-mir-335, hsa-mir-4444-1, hsa-mir-4310, hsa-mir-6793, hsa-mir-619, hsa-mir-4451, hsa-mir-6849, hsa-mir-8085, hsa-mir-6715a, hsa-mir-153-2, hsa-mir-593, hsa-mir-4784, hsa-mir-1294, hsa-mir-3160-1, hsa-mir-3155a, hsa-mir-3646, hsa-mir-8077, hsa-mir-5003, hsa-mir-4710, hsa-mir-1245b, hsa-mir-12135, hsa-mir-3165, hsa-mir-141, hsa-mir-142,
hsa-mir-3681, hsa-mir-5091, hsa-mir-671, hsa-mir-559, hsa-mir-29b-1, hsa-mir-4781, hsa-mir-4458, hsa-mir-6890, hsa-mir-2117, hsa-mir-7114, hsa-mir-4720, hsa-mir-7973-2, hsa-mir-7112, hsa-mir-711, hsa-mir-5047, hsa-mir-4723, hsa-mir-5001, hsa-let-7g, hsa-mir-5683, hsa-mir-5089, hsa-mir-218-2, hsa-mir-1302-11, hsa-mir-214, hsa-mir-6758, hsa-mir-3142,
hsa-let-7a-2, hsa-mir-342, hsa-mir-549a, hsa-mir-3691, hsa-mir-1255b-2, hsa-mir-4765, hsa-mir-193b, hsa-mir-6786, hsa-mir-6741, hsa-mir-6766, hsa-mir-4448, hsa-mir-548aw, hsa-mir-6848, hsa-mir-551a, hsa-mir-8485, hsa-mir-4699, hsa-mir-4768, hsa-mir-5583-1, hsa-mir-6824, hsa-mir-548u, hsa-mir-4687, hsa-mir-548l, hsa-mir-4257, hsa-mir-3150a, hsa-mir-885,
hsa-mir-3913-2, hsa-mir-548g, hsa-mir-548i-2, hsa-mir-3655, hsa-mir-6834, hsa-mir-98, hsa-mir-30c-1, hsa-mir-3675, hsa-mir-3167, hsa-mir-548s, hsa-mir-27a, hsa-mir-6754, hsa-mir-588, hsa-mir-6745, hsa-mir-489, hsa-mir-4298, hsa-mir-4308, hsa-mir-6859-3, hsa-mir-586, hsa-mir-4260, hsa-mir-548w, hsa-mir-6746, hsa-mir-3688-2, hsa-mir-5191, hsa-mir-20a,
hsa-mir-544a, hsa-mir-105-1, hsa-mir-3198-2, hsa-mir-4434, hsa-mir-6859-1, hsa-mir-374a, hsa-mir-4654, hsa-mir-3143, hsa-mir-7855, hsa-mir-4764, hsa-mir-3654, hsa-mir-30b, hsa-mir-3189, hsa-mir-4463, hsa-mir-1302-3, hsa-mir-4304, hsa-mir-4782, hsa-mir-4485, hsa-mir-5090, hsa-mir-182, hsa-mir-943, hsa-mir-338, hsa-mir-6865, hsa-mir-6831, hsa-mir-4492,
hsa-mir-555, hsa-mir-4425, hsa-mir-4700, hsa-mir-4261, hsa-mir-8084, hsa-mir-1205, hsa-mir-4482, hsa-mir-760, hsa-mir-100, hsa-mir-877, hsa-mir-4484, hsa-mir-6717, hsa-mir-5706, hsa-mir-587, hsa-mir-4252, hsa-mir-3925, hsa-mir-103a-1, hsa-mir-12115, hsa-mir-4437, hsa-mir-3148, hsa-mir-3928
